# olfactory nerve development (GO:0021553)

Organism: Drosophila melanogaster
Source: FlyEnrichr library GO Biological Process GeneRIF Predicted zscore
Set type: genes predicted for the term from their co-expression with genes already linked to it

Genes (59):
Acn Actbeta Ada2a AGO1 aPKC Appl B-H1 bchs bves CadN chn Cirl dac DIP2 Dscam2 Eip75B elav emc Eph Ephrin esn ewg ey Fak Galphao
gogo hbs jing Lar mle Nrx-IV pan PlexB pod1 Psi pum RabX4 Rbfox1 robo1 Schip1 Sema1a Sema2b seq Sik2 ss stan tara TBPH Ten-a TfAP-2
ths Toll-7 tow toy unc-13 wdb wnd Wnt5 Zyx
